Organism: Homo sapiens
Source: TFLink, small-scale evidence

Targets (8):
- NKX3-1 (NK3 homeobox 1): chromatin immunoprecipitation assay, inferred by curator [GTRD, TRRUST]; PMID 29087512, 20019190, 27924024
- HDAC8 (histone deacetylase 8): chromatin immunoprecipitation assay, inferred by curator [GTRD, TRRUST]; PMID 23482931, 29087512, 27924024
- AGO1 (argonaute RISC component 1): chromatin immunoprecipitation assay, inferred by curator [GTRD, TRRUST]; PMID 19147588, 29087512, 27924024
- AXIN2 (axin 2): inferred by curator [TRRUST]; PMID 22098624, 29087512
- NCAM1 (neural cell adhesion molecule 1): inferred by curator [TRRUST]; PMID 29087512, 20049565
- DHX9 (DExH-box helicase 9): chromatin immunoprecipitation assay, inferred by curator [GTRD, TRRUST]; PMID 19147588, 22098624, 29087512, 27924024
- KMT2A (lysine methyltransferase 2A): chromatin immunoprecipitation assay, inferred by curator [GTRD, TRRUST]; PMID 29087512, 20019190, 27924024
- DICER1 (dicer 1, ribonuclease III): inferred by curator [TRRUST]; PMID 22098624, 29087512

Transcription factor: SOX4 (SRY-box transcription factor 4)
